Organism: Rattus norvegicus
Source: Gene Ontology annotations
Aspect: molecular function
Evidence codes: IBA biological aspect of ancestor; IEA electronic annotation; IMP mutant phenotype; ISO sequence orthology

Genes annotated directly (8):
- Cadm4 (cell adhesion molecule 4): enables, IBA; ISO
- Ccdc88a (coiled-coil and HOOK domain protein 88A): enables, ISO
- Cdh5 (cadherin 5): enables, IEA; ISO
- Dab2ip (DAB2 interacting protein): enables, ISO
- Grem1 (gremlin 1, DAN family BMP antagonist): enables, ISO
- Itgb3 (integrin subunit beta 3): enables, IEA; ISO
- Pdcl3 (phosducin-like 3): enables, IBA; ISO
- Vegfa: enables, IMP PMID:18614764; IEA; ISO

Shown not to apply (1):
- Vegfd: enables, ISO

GO term: vascular endothelial growth factor receptor 2 binding
Binding to a vascular endothelial growth factor receptor 2.
Identifier: GO:0043184
Synonyms: Flk-1 binding; kinase domain region binding; VEGF receptor 2 binding; VEGFR 2 binding
Parent terms: is a vascular endothelial growth factor receptor binding
